Gene list: ghb
Species: Homo sapiens
Database: Harmonizome dataset GeneRIF Biological Term Annotations
Set type: biological term
Association: gene-biological term associations from literature-supported statements describing functions of genes
Measurement: association by literature curation

Genes (8):
- ADHFE1 (alcohol dehydrogenase iron containing 1)
- C1QA (complement C1q A chain)
- C1QB (complement C1q B chain)
- C1QC (complement C1q C chain)
- FN3K (fructosamine 3 kinase)
- GABBR1 (gamma-aminobutyric acid type B receptor subunit 1)
- SLC16A3 (solute carrier family 16 member 3)
- SLC16A7 (solute carrier family 16 member 7)
